# regulation of cell migration involved in somitogenic axis elongation

Organism: Mus musculus
Source: Gene Ontology annotations
Aspect: biological process
Evidence codes: IBA biological aspect of ancestor; ISO sequence orthology

Any process that modulates the frequency, rate, or extent of the controlled self-propelled movement of a cell that contributes to somitogenic axis elongation.

Genes annotated directly (1):
- Ppp2r3a (protein phosphatase 2, regulatory subunit B'', alpha): involved in, ISO; IBA

Identifier: GO:0090249
Parent terms: is a regulation of cell migration
Regulates: regulates cell migration involved in somitogenic axis elongation
